Organism: Danio rerio
Source: ZFIN single-gene phenotypes, by affected structure or process
Aspect: biological process

Genes whose perturbation gives this phenotype (38):
- apc (APC regulator of WNT signaling pathway): (disrupted) apc<hu745/hu745> ZDB-PUB-101004-15
- arl6ip1 (ARL6 interacting reticulophagy regulator 1): (disrupted) AB + MO1-arl6ip1 ZDB-PUB-090105-14
- atoh7 (atonal bHLH transcription factor 7): (disrupted) atoh7<th241/th241> ZDB-PUB-111129-13
- atoh8 (atonal bHLH transcription factor 8): (disrupted) AB + MO1-atoh8 + MO5-tp53 ZDB-PUB-100614-28
- cdh11 (cadherin 11, type 2, OB-cadherin (osteoblast)): (disrupted) WT + MO3-cdh11 ZDB-PUB-120117-23; (disrupted) WT + MO1-cdh11 ZDB-PUB-120117-23; (disrupted) WT + MO2-cdh11 ZDB-PUB-120117-23
- cdh4 (cadherin 4, type 1, R-cadherin (retinal)): (disrupted) WT + MO1-cdh4 ZDB-PUB-050603-2; (disrupted) WT + MO2-cdh4 ZDB-PUB-050603-2
- chaf1b (chromatin assembly factor 1, subunit B): (disrupted) chaf1b<t24412/t24412> (TU) ZDB-PUB-071227-18; (disrupted) chaf1b<t24412/t24412>; sb15Tg (TU) ZDB-PUB-071227-18
- dmbx1a (diencephalon/mesencephalon homeobox 1a): (disrupted) AB + MO1-dmbx1a ZDB-PUB-101004-35
- dmbx1b (diencephalon/mesencephalon homeobox 1b): (disrupted) AB + MO1-dmbx1b ZDB-PUB-101004-35
- dnmt1 (DNA methyltransferase 1): (disrupted) WT + MO4-dnmt1 ZDB-PUB-061222-14
- dre-mir-19b (microRNA 19b): (decreased process quality) WT + MO1-dre-mir-19b ZDB-PUB-161103-6
- dry: (delayed) dry<a64/a64> ZDB-PUB-070409-22
- fgf8a (fibroblast growth factor 8a): (disrupted) fgf8a<ti282a/ti282a> ZDB-PUB-090616-28
- foxd1 (forkhead box D1): (decreased process quality) foxd1<cbm22/cbm22> ZDB-PUB-221216-25
- foxl1 (forkhead box L1): (disrupted) WT + MO1-foxl1 ZDB-PUB-061222-15
- fut8a (fucosyltransferase 8a (alpha (1,6) fucosyltransferase)): (disrupted) AB + MO1-fut8a ZDB-PUB-101115-20
- gnl2 (G protein nucleolar 2): (delayed) gnl2<bw41c/bw41c> ZDB-PUB-110524-17
- gnl3 (G protein nucleolar 3): (delayed) gnl3<hu3259/hu3259> ZDB-PUB-110524-17
- hmx1 (H6 family homeobox 1): (disrupted) WT + MO1-hmx1 ZDB-PUB-080422-13
- inpp5e (inositol polyphosphate-5-phosphatase E): (disrupted) AB/TU + MO1-inpp5e + MO4-tp53 ZDB-PUB-121010-30
- irx1a (iroquois homeobox 1a): (disrupted) WT + MO3-irx1a ZDB-PUB-060210-6; (disrupted) WT + MO2-irx1a ZDB-PUB-060210-6; (disrupted) sb28Tg + MO2-irx1a ZDB-PUB-060210-6; 1 more
- itga5 (integrin subunit alpha 5): (disrupted) itga5<kt451/kt451> ZDB-PUB-121102-42
- kif3b (kinesin family member 3B): (delayed) AB/TU + MO1-kif3b ZDB-PUB-090424-25
- lepa (leptin a): (disrupted) WT + MO2-lepa ZDB-PUB-120802-10
- lepr (leptin receptor): (disrupted) WT + MO1-lepr ZDB-PUB-120802-10
- llgl1 (LLGL scribble cell polarity complex component 1): (disrupted) llgl1<mw83/mw83> ZDB-PUB-200828-4
- ncapg (non-SMC condensin I complex, subunit G): (disrupted) ncapg<s105/s105> (TL) ZDB-PUB-090716-9
- prps1a (phosphoribosyl pyrophosphate synthetase 1A): (delayed) prps1a<la015591Tg/la015591Tg> ZDB-PUB-160720-9; (process quality) prps1a<la015591Tg/la015591Tg> ZDB-PUB-160720-9
- rab11fip4a (RAB11 family interacting protein 4 (class II) a): (delayed) WT + MO1-rab11fip4a ZDB-PUB-060210-4
- rax (retina and anterior neural fold homeobox): (disrupted) rx3<s399/s399> ZDB-PUB-030902-12
- rbp4l (retinol binding protein 4, like): (disrupted) WT + MO1-rbp4l ZDB-PUB-090921-8
- shha (sonic hedgehog signaling molecule a): (disrupted) shha<tbq70/tbq70> ZDB-PUB-980729-15
- slc12a5b (solute carrier family 12 member 5b): (delayed) AB + MO1-slc12a5b ZDB-PUB-100601-2
- smo (smoothened, frizzled class receptor): (process quality) smo<b641/b641> (AB) ZDB-PUB-010927-3
- suv39h1a (SUV39H1 histone lysine methyltransferase a): (disrupted) WT + MO1-suv39h1a ZDB-PUB-061222-14
- tpp1 (tripeptidyl peptidase I): (disrupted) tpp1<sa11/sa11> ZDB-PUB-130423-4
- tuba1a (tubulin, alpha 1a): (disrupted) WT + MO2-tuba1a ZDB-PUB-100211-4; (disrupted) WT + MO1-tuba1a ZDB-PUB-100211-4
- wdr36 (WD repeat domain 36): (disrupted) WT + MO1-wdr36 ZDB-PUB-080515-6

Further genes annotated to more specific terms (150):
- sema4aa (sema domain, immunoglobulin domain (Ig), transmembrane domain (TM) and short cytoplasmic domain, (semaphorin) 4Aa)
- dct (dopachrome tautomerase)
- epb41l5 (erythrocyte membrane protein band 4.1 like 5)
- atp6ap2 (ATPase H+ transporting accessory protein 2)
- pard3ab (par-3 family cell polarity regulator alpha, b)
- chd7 (chromodomain helicase DNA binding protein 7)
- cdh2 (cadherin 2, type 1, N-cadherin (neuronal))
- irx2a (iroquois homeobox 2a)
- med14 (mediator complex subunit 14)
- kif7 (kinesin family member 7)
- atp6v1f (ATPase H+ transporting V1 subunit F)
- hes4 (hes family bHLH transcription factor 4)
- wnt5b (wingless-type MMTV integration site family, member 5b)
- nr2e3 (nuclear receptor subfamily 2, group E, member 3)
- dharma (dharma)
- crk (CRK proto-oncogene, adaptor protein)
- atp6v0ca (ATPase H+ transporting V0 subunit ca)
- prickle2b (prickle homolog 2b)
- cdk5 (cyclin dependent kinase 5)
- dctn1a (dynactin subunit 1a)
- atxn7 (ataxin 7)
- cep290 (centrosomal protein 290)
- hdac1 (histone deacetylase 1)
- cdh6 (cadherin 6)
- hist2h3ca1 (histone 2, H3ca1)
- prpf3 (PRP3 pre-mRNA processing factor 3 homolog (yeast))
- fn1a (fibronectin 1a)
- mab21l2 (mab-21-like 2)
- mdka (midkine a)
- thrb (thyroid hormone receptor beta)
- fkrp (fukutin related protein)
- ipo13b (importin 13b)
- agrn (agrin)
- six6b (SIX homeobox 6b)
- exoc5 (exocyst complex component 5)
- ptch1 (patched 1)
- alox12 (arachidonate 12-lipoxygenase)
- cdk5r2a (cyclin dependent kinase 5, regulatory subunit 2a (p39))
- mcrs1 (microspherule protein 1)
- rp2 (RP2 activator of ARL3 GTPase)
- rx1 (retinal homeobox gene 1)
- vhl (von Hippel-Lindau tumor suppressor)
- zic1 (zic family member 1 (odd-paired homolog, Drosophila))
- iqce (IQ motif containing E)
- yap1 (Yes1 associated transcriptional regulator)
- pde6d (phosphodiesterase 6D, cGMP-specific, rod, delta)
- dnmt3bb.2 (DNA methyltransferase 3 beta, tandem duplicate b.2)
- hspa8 (heat shock protein 8)
- rpgrip1 (RPGR interacting protein 1)
- ahctf1 (AT-hook containing transcription factor 1)
- smarca5 (SNF2 related chromatin remodeling ATPase 5)
- dnase1l1l (deoxyribonuclease I-like 1-like)
- gdf6a (growth differentiation factor 6a)
- foxg1a (forkhead box G1a)
- insm1a (INSM transcriptional repressor 1a)
- pcsk7 (proprotein convertase subtilisin/kexin type 7)
- doy
- draxina (dorsal inhibitory axon guidance protein a)
- nphp4 (nephronophthisis 4)
- chm (CHM Rab escort protein)
- irx7 (iroquois homeobox 7)
- ranbp9 (RAN binding protein 9)
- il7r (interleukin 7 receptor)
- mmp14a (matrix metallopeptidase 14a (membrane-inserted))
- ptpra (protein tyrosine phosphatase receptor type A)
- nup107 (nucleoporin 107)
- foxc1a (forkhead box C1a)
- ahi1 (Abelson helper integration site 1)
- tatdn1 (TatD DNase domain containing 1)
- dnmt3bb.1 (DNA methyltransferase 3 beta, tandem duplicate b.1)
- cerkl (CERK like autophagy regulator)
- alcama (activated leukocyte cell adhesion molecule a)
- ryk (receptor like tyrosine kinase)
- popdc1 (popeye domain cAMP effector 1)
- marcksa (myristoylated alanine-rich protein kinase C substrate a)
- paics (phosphoribosylaminoimidazole carboxylase, phosphoribosylaminoimidazole succinocarboxamide synthetase)
- cenpw (centromere protein W)
- ocrl (OCRL inositol polyphosphate-5-phosphatase)
- sec13 (SEC13 homolog, nuclear pore and COPII coat complex component)
- rpgrb (retinitis pigmentosa GTPase regulator b)
- atp6v1e1b (ATPase H+ transporting V1 subunit E1b)
- pax2a (paired box 2a)
- mych (myelocytomatosis oncogene homolog)
- kars1 (lysyl-tRNA synthetase 1)
- cactin (cactin)
- znf408 (zinc finger protein 408)
- tdgf1 (teratocarcinoma-derived growth factor 1)
- tbl3 (transducin beta like 3)
- gart (phosphoribosylglycinamide formyltransferase)
- bcl6aa (BCL6 transcription repressor aa)
- fzd8a (frizzled class receptor 8a)
- dusp26 (dual specificity phosphatase 26)
- cplx4a (complexin 4a)
- atp6v0e1 (ATPase H+ transporting V0 subunit e1)
- reep6 (receptor accessory protein 6)
- otx2b (orthodenticle homeobox 2b)
- smad5 (SMAD family member 5)
- lmo2 (LIM domain only 2 (rhombotin-like 1))
- mib1 (MIB E3 ubiquitin protein ligase 1)
- meis1b (Meis homeobox 1 b)
- slbp (stem-loop histone mRNA binding protein)
- rbm24a (RNA binding motif protein 24a)
- six7 (SIX homeobox 7)
- vars1 (valyl-tRNA synthetase 1)
- pde6c (phosphodiesterase 6C, cGMP-specific, cone, alpha prime)
- atp6ap1b (ATPase H+ transporting accessory protein 1b)
- pals1a (protein associated with LIN7 1, MAGUK p55 family member a)
- prkci (protein kinase C, iota)
- csf1ra (colony stimulating factor 1 receptor, a)
- bbs9 (Bardet-Biedl syndrome 9)
- eys (EGF-like photoreceptor maintenance factor)
- dio3b (iodothyronine deiodinase 3b)
- sacs (sacsin molecular chaperone)
- wars1 (tryptophanyl-tRNA synthetase 1)
- crkl (CRK like proto-oncogene, adaptor protein)
- bcor (BCL6 corepressor)
- atp6v0d1 (ATPase H+ transporting V0 subunit d1)
- dync1h1 (dynein, cytoplasmic 1, heavy chain 1)
- fto (FTO alpha-ketoglutarate dependent dioxygenase)
- ift70 (intraflagellar transport 70)
- poc1b (POC1 centriolar protein B)
- cdk5r1b (cyclin dependent kinase 5, regulatory subunit 1b (p35))
- top2a (DNA topoisomerase II alpha)
- lrp2a (low density lipoprotein receptor-related protein 2a)
- atp6v1h (ATPase H+ transporting V1 subunit H)
- tbcd (tubulin folding cofactor D)
- lamb1a (laminin subunit beta 1a)
- prpf31 (PRP31 pre-mRNA processing factor 31 homolog (yeast))
- nek2 (NIMA-related kinase 2)
- rab18b (RAB18B, member RAS oncogene family)
- armc9 (armadillo repeat containing 9)
- obscnb (obscurin, cytoskeletal calmodulin and titin-interacting RhoGEF b)
- rerea (arginine-glutamic acid dipeptide (RE) repeats a)
- ran (RAN, member RAS oncogene family)
- cldn3c (claudin 3c)
- bbs1 (Bardet-Biedl syndrome 1)
- crim1 (cysteine rich transmembrane BMP regulator 1 (chordin-like))
- crb2a (crumbs cell polarity complex component 2a)
- abhd12 (abhydrolase domain containing 12, lysophospholipase)
- id2a (inhibitor of DNA binding 2a)
- smarca4a (SWI/SNF related BAF chromatin remodeling complex subunit ATPase 4a)
- cdipt (CDP-diacylglycerol--inositol 3-phosphatidyltransferase (phosphatidylinositol synthase))
- toporsa (topoisomerase I binding, arginine/serine-rich a)
- adamts10 (ADAM metallopeptidase with thrombospondin type 1 motif, 10)
- rnf2 (ring finger protein 2)
- egr1 (early growth response 1)
- stra6l (STRA6-like)
- cyfip2 (cytoplasmic FMR1 interacting protein 2)
- glis2b (GLIS family zinc finger 2b)
- sema6ca (sema domain, transmembrane domain (TM), and cytoplasmic domain, (semaphorin) 6Ca)

Phenotype: retina development in camera-type eye
The process whose specific outcome is the progression of the retina over time, from its formation to the mature structure. The retina is the innermost layer or coating at the back of the eyeball, which is sensitive to light and in which the optic nerve terminates.
Identifier: GO:0060041
Synonyms: retina development in camera-style eye
Parent terms: is a animal gross anatomical part developmental process; part of camera-type eye development
Child terms with annotated genes: retinal pigment epithelium development (6); neural retina development (134); retina morphogenesis in camera-type eye (155); retina vasculature development in camera-type eye (4)
